Organism: Homo sapiens
Source: Harmonizome dataset GO Biological Process Annotations 2023
Set type: biological process
Association: gene-biological process associations from curated gene annotations
Measurement: association by literature curation

Genes (10):
MICU1, MCUB, MICU3, SLC25A23, AFG3L2, MAIP1, MCU, SMDT1, MICU2, MCUR1

Gene list: calcium import into the mitochondrion
A process in which a calcium ion (Ca2+) is transported from one side of a membrane to the other into the mitochondrion by means of some agent such as a transporter or pore. (Gene Ontology, GO_0036444)
Link: http://amigo.geneontology.org/amigo/term/GO_0036444
